PMC7553275-ppat.1008851.s008.xlsx-UP Expec Genes overlap-Common To Jejunim And Ileum
Homo sapiens, Enrichr library Rummagene signatures

Study: PMC7553275
Set type: gene sets mined from supplementary tables of open-access papers
Resource: https://rummagene.com/

Labelled up (15):
- ARL6IP1 (ARL6 interacting reticulophagy regulator 1)
- CAMK2D (calcium/calmodulin dependent protein kinase II delta)
- CD2AP (CD2 associated protein)
- CYLD (CYLD lysine 63 deubiquitinase)
- DEK (DEK proto-oncogene)
- DRD1 (dopamine receptor D1)
- DUSP10 (dual specificity phosphatase 10)
- EPS8 (EGFR pathway substrate 8, signaling adaptor)
- IFNGR2 (interferon gamma receptor 2)
- OAZ1 (ornithine decarboxylase antizyme 1)
- PPP1R14D (protein phosphatase 1 regulatory inhibitor subunit 14D)
- RAB8B (RAB8B, member RAS oncogene family)
- RAD21 (RAD21 cohesin complex component)
- TBC1D15 (TBC1 domain family member 15)
- WIPF3 (WAS/WASL interacting protein family member 3)
